Compound: PMID25408830C1
Species: Homo sapiens
Database: Probes & Drugs

Targets (6):
- ALDH1A1 (aldehyde dehydrogenase 1 family member A1): biochemical pActivity 4.4
- BRD4 (bromodomain containing 4): inhibitor; biochemical pActivity 4.1
- BRPF1 (bromodomain and PHD finger containing 1): binding agent; biochemical pActivity 5.0
- HSD17B10 (hydroxysteroid 17-beta dehydrogenase 10): biochemical pActivity 4.5
- KDM4E (lysine demethylase 4E): biochemical pActivity 4.6
- SMN1 (survival of motor neuron 1, telomeric): biochemical pActivity 4.65
